Gene set: regulation of mrna stability
Species: Homo sapiens
Database: Harmonizome dataset GO Biological Process Annotations 2015
Description: Any process that modulates the propensity of mRNA molecules to degradation. Includes processes that both stabilize and destabilize mRNAs. (Gene Ontology, GO_0043488)
Link: http://amigo.geneontology.org/amigo/term/GO:0043488
Set type: biological process

Genes (49):
- METTL14 (methyltransferase 14, N6-adenosine-methyltransferase non-catalytic subunit)
- TRIM71 (tripartite motif containing 71)
- DHX9 (DExH-box helicase 9)
- ELAVL1 (ELAV like RNA binding protein 1)
- ZFP36 (ZFP36 zinc finger CCCH-type)
- ZC3H14 (zinc finger CCCH-type containing 14)
- YBX1 (Y-box binding protein 1)
- CARHSP1 (calcium regulated heat stable protein 1)
- THRAP3 (thyroid hormone receptor associated protein 3)
- CPEB3 (cytoplasmic polyadenylation element binding protein 3)
- SCGB1A1 (secretoglobin family 1A member 1)
- VIP (vasoactive intestinal peptide)
- YBX3 (Y-box binding protein 3)
- IGF2BP1 (insulin like growth factor 2 mRNA binding protein 1)
- SYNCRIP (synaptotagmin binding cytoplasmic RNA interacting protein)
- ZFP36L2 (ZFP36 like 2 zinc finger CCCH-type)
- MEX3D (mex-3 RNA binding family member D)
- HNRNPC (heterogeneous nuclear ribonucleoprotein C)
- YBX2 (Y-box binding protein 2)
- QKI (QKI, KH domain containing RNA binding)
- CIRBP (cold inducible RNA binding protein)
- YTHDF2 (YTH N6-methyladenosine RNA binding protein F2)
- AXIN2 (axin 2)
- SERBP1 (SERPINE1 mRNA binding protein 1)
- ZFP36L1 (ZFP36 like 1 zinc finger CCCH-type)
- PABPC1 (poly(A) binding protein cytoplasmic 1)
- TARDBP (TAR DNA binding protein)
- SLC11A1 (solute carrier family 11 member 1)
- HNRNPD (heterogeneous nuclear ribonucleoprotein D)
- MYD88 (MYD88 innate immune signal transduction adaptor)
- BRF1 (BRF1 general transcription factor IIIB subunit)
- PCID2 (PCI domain containing 2)
- RC3H1 (ring finger and CCCH-type domains 1)
- HNRNPU (heterogeneous nuclear ribonucleoprotein U)
- TIRAP (TIR domain containing adaptor protein)
- HNRNPA0 (heterogeneous nuclear ribonucleoprotein A0)
- E2F1 (E2F transcription factor 1)
- APOBEC1 (apolipoprotein B mRNA editing enzyme catalytic subunit 1)
- GDNF (glial cell derived neurotrophic factor)
- RBM24 (RNA binding motif protein 24)
- NOCT (nocturnin)
- PAIP1 (poly(A) binding protein interacting protein 1)
- SRSF1 (serine and arginine rich splicing factor 1)
- MAPK14 (mitogen-activated protein kinase 14)
- DICER1 (dicer 1, ribonuclease III)
- METTL3 (methyltransferase 3, N6-adenosine-methyltransferase complex catalytic subunit)
- APEX1 (apurinic/apyrimidinic endodeoxyribonuclease 1)
- CNOT6L (CCR4-NOT transcription complex subunit 6 like)
- MAPKAPK2 (MAPK activated protein kinase 2)
